# Ritter's disease

Organism: Homo sapiens
Source: Enrichr library Jensen DISEASES
Set type: genes associated with a disease
Resource: http://diseases.jensenlab.org/

Genes (9):
- AGR3 (anterior gradient 3, protein disulphide isomerase family member)
- CDH17 (cadherin 17)
- DSC1 (desmocollin 1)
- DSG1 (desmoglein 1)
- DSG3 (desmoglein 3)
- DSG4 (desmoglein 4)
- EDNRB (endothelin receptor type B)
- HSF4 (heat shock transcription factor 4)
- RDH11 (retinol dehydrogenase 11)
